# myristoyltransferase activity

Organism: Gallus gallus
Source: Gene Ontology annotations
Aspect: molecular function
Evidence codes: IEA electronic annotation

Catalysis of the transfer of a myristoyl (CH3-[CH2]12-CO-) group to an acceptor molecule.

Genes annotated directly (1):
- NMT1 (N-myristoyltransferase 1): enables, IEA

Further genes annotated to more specific terms (4):
ZDHHC2 NMT2 SCP2 ACAA1

Identifier: GO:0019107
Parent terms: is a acyltransferase activity, transferring groups other than amino-acyl groups
Child terms with annotated genes: glycylpeptide N-tetradecanoyltransferase activity (2); peptidyl-lysine N6-myristoyltransferase activity (2); protein-cysteine S-myristoyltransferase activity (1); acetyl-CoA C-myristoyltransferase activity (2)
